NPHS2
Homo sapiens, Harmonizome dataset Pathway Commons Protein-Protein Interactions

nephrosis 2, idiopathic, steroid-resistant (podocin). This gene encodes a protein that plays a role in the regulation of glomerular permeability. Mutations in this gene cause steroid-resistant nephrotic syndrome. Alternative splicing results in multiple transcript variants. [provided by RefSeq, Jul 2014] (NCBI Entrez Gene Database, 7827)

Link: http://www.ncbi.nlm.nih.gov/gene/7827
Set type: interacting protein
Association: protein-protein associations from low-throughput or high-throughput protein-protein interaction data
Measurement: association by data aggregation

Genes (12):
- FYN (FYN proto-oncogene, Src family tyrosine kinase)
- KIRREL1 (kirre like nephrin family adhesion molecule 1)
- SH3KBP1 (SH3 domain containing kinase binding protein 1)
- IQGAP1 (IQ motif containing GTPase activating protein 1)
- UBC (ubiquitin C)
- NPHS1 (NPHS1 adhesion molecule, nephrin)
- TRPC6 (transient receptor potential cation channel subfamily C member 6)
- CD2AP (CD2 associated protein)
- PIK3R1 (phosphoinositide-3-kinase regulatory subunit 1)
- PIK3CB (phosphatidylinositol-4,5-bisphosphate 3-kinase catalytic subunit beta)
- KIRREL3 (kirre like nephrin family adhesion molecule 3)
- PIK3CA (phosphatidylinositol-4,5-bisphosphate 3-kinase catalytic subunit alpha)
